Organism: Mus musculus
Source: TFLink, small- and large-scale evidence (part 4 of 5)

Targets, continued:
Pde4c, Pde4d, Pde4dip, Pde5a, Pde6a, Pde6d, Pde7a, Pde7b, Pde8a, Pde8b, Pde9a, Pdf, Pdgfa, Pdgfc, Pdgfd, Pdgfra, Pdgfrb, Pdgfrl, Pdha1, Pdhb, Pdhx, Pdia3, Pdia4, Pdia5, Pdia6,
Pdik1l, Pdk1, Pdk2, Pdk3, Pdk4, Pdlim1, Pdlim2, Pdlim3, Pdlim5, Pdlim7, Pdp1, Pdp2, Pdpk1, Pdpn, Pdpr, Pdrg1, Pds5a, Pds5b, Pdss1, Pdss2, Pdxdc1, Pdxk, Pdxp, Pdyn, Pdzd11,
Pdzd2, Pdzd4, Pdzd7, Pdzd8, Pdzd9, Pdzk1ip1, Pdzph1, Pdzrn3, Pdzrn4, Pea15a, Peak1, Pear1, Pebp1, Pecam1, Pecr, Peds1, Pef1, Peg10, Peg12, Peg3, Peli1, Peli2, Peli3, Pelo, Pelp1,
Pemt, Penk, Pepd, Pepf, Per1, Per2, Per3, Perm1, Perp, Pes1, Pet100, Pet117, Pex1, Pex10, Pex11a, Pex11b, Pex11g, Pex12, Pex13, Pex14, Pex16, Pex19, Pex26, Pex3, Pex5,
Pex5l, Pex6, Pex7, Pfas, Pfdn1, Pfdn2, Pfdn4, Pfdn5, Pfdn6, Pfkfb1, Pfkfb2, Pfkfb3, Pfkfb4, Pfkl, Pfkm, Pfkp, Pfn1, Pfn2, Pfn4, Pfpl, Pgam1, Pgam2, Pgam5, Pgap1, Pgap2,
Pgap3, Pgap4, Pgap6, Pgbd1, Pgbd5, Pgd, Pgf, Pgghg, Pggt1b, Pgk1, Pgls, Pglyrp1, Pglyrp2, Pgm1, Pgm2, Pgm2l1, Pgm3, Pgm5, Pgp, Pgpep1, Pgpep1l, Pgrmc1, Pgrmc2, Pgs1, Phactr1,
Phactr2, Phactr3, Phactr4, Phax, Phb1, Phb2, Phc2, Phc3, Pheta1, Pheta2, Phf1, Phf10, Phf11, Phf11a, Phf11b, Phf12, Phf13, Phf14, Phf19, Phf2, Phf20, Phf20l1, Phf21a, Phf21b, Phf23,
Phf24, Phf3, Phf5a, Phf6, Phf7, Phf8, Phgdh, Phip, Phka1, Phka2, Phkb, Phkg1, Phkg2, Phlda1, Phlda2, Phlda3, Phldb1, Phldb2, Phldb3, Phlpp1, Phlpp2, Phospho1, Phospho2, Phox2a, Phox2b,
Phpt1, Phrf1, Phtf1, Phtf2, Phxr2, Phyh, Phyhd1, Phyhip, Phyhipl, Phykpl, Pi16, Pi4k2a, Pi4k2b, Pi4ka, Pi4kb, Pianp, Pias1, Pias2, Pias3, Pias4, Pibf1, Picalm, Pick1, Pid1, Pidd1,
Pierce2, Piezo1, Pif1, Piga, Pigb, Pigc, Pigf, Pigg, Pigh, Pigk, Pigl, Pigm, Pign, Pigo, Pigp, Pigq, Pigr, Pigs, Pigt, Pigu, Pigv, Pigw, Pigx, Pigyl, Pigz,
Pih1d1, Pih1d2, Pik3ap1, Pik3c2a, Pik3c2b, Pik3c3, Pik3ca, Pik3cb, Pik3cd, Pik3cg, Pik3ip1, Pik3r1, Pik3r2, Pik3r3, Pik3r4, Pik3r5, Pik3r6, Pikfyve, Pilrb1, Pim2, Pim3, Pimreg, Pin1, Pin4, Pink1,
Pinlyp, Pinx1, Pip4k2a, Pip4k2b, Pip4k2c, Pip4p1, Pip5k1a, Pip5k1b, Pip5k1c, Pip5kl1, Pipox, Pir, Pisd, Pithd1, Pitpna, Pitpnb, Pitpnc1, Pitpnm1, Pitpnm2, Pitpnm3, Pitrm1, Pitx1, Pitx2, Pitx3, Piwil2,
Pja1, Pja2, Pjvk, Pkd1, Pkd1l2, Pkd1l3, Pkd2, Pkd2l2, Pkdcc, Pkdrej, Pkia, Pkib, Pkig, Pklr, Pkm, Pkmyt1, Pkn1, Pkn2, Pkn3, Pknox1, Pknox2, Pkp1, Pkp2, Pkp3, Pkp4,
Pla2g10, Pla2g12a, Pla2g15, Pla2g1b, Pla2g2c, Pla2g3, Pla2g4a, Pla2g4e, Pla2g5, Pla2g6, Pla2g7, Pla2r1, Plaa, Plaat1, Plaat5, Plac1, Plac8, Plac8l1, Plag1, Plagl1, Plagl2, Plat, Plau, Plaur, Plbd1,
Plbd2, Plcb1, Plcb2, Plcb3, Plcb4, Plcd1, Plcd3, Plcd4, Plce1, Plcg1, Plcg2, Plch1, Plch2, Plcl1, Plcl2, Plcxd1, Plcxd2, Plcxd3, Pld1, Pld2, Pld3, Pld4, Pld6, Plec, Plek,
Plek2, Plekha1, Plekha2, Plekha3, Plekha4, Plekha5, Plekha6, Plekha7, Plekha8, Plekhb1, Plekhb2, Plekhd1, Plekhf1, Plekhf2, Plekhg1, Plekhg2, Plekhg3, Plekhg4, Plekhg5, Plekhg6, Plekhh1, Plekhh2, Plekhh3, Plekhj1, Plekhm1,
Plekhm2, Plekhm3, Plekho1, Plekho2, Plgrkt, Plin2, Plin3, Plin5, Plk1, Plk2, Plk3, Plk4, Plk5, Pllp, Plod1, Plod2, Plod3, Plp2, Plpbp, Plpp1, Plpp2, Plpp3, Plpp5, Plpp6, Plpp7,
Plppr2, Plppr3, Plppr4, Plrg1, Pls1, Plscr1, Plscr1l1, Plscr2, Plscr3, Pltp, Plxdc1, Plxdc2, Plxna1, Plxna2, Plxna3, Plxna4, Plxnb1, Plxnb2, Plxnc1, Plxnd1, Pm20d2, Pmaip1, Pmch, Pmel, Pmepa1,
Pmf1, Pmis2, Pml, Pmm1, Pmm2, Pmp22, Pmpca, Pmpcb, Pms1, Pms2, Pmvk, Pnisr, Pnkd, Pnkp, Pnldc1, Pnma1, Pnma2, Pnma8b, Pnn, Pno1, Pnp, Pnp2, Pnpla1, Pnpla2, Pnpla3,
Pnpla6, Pnpla7, Pnpla8, Pnpo, Pnpt1, Pnrc1, Pnrc2, Poc1a, Poc1b, Poc5, Podn, Podnl1, Podxl, Podxl2, Pofut1, Pofut2, Pofut4, Pogk, Poglut1, Poglut2, Poglut3, Pogz, Pola1, Pola2, Polb,
Pold1, Pold2, Pold3, Pold4, Poldip2, Poldip3, Pole, Pole2, Pole3, Pole4, Polg, Polg2, Polh, Poli, Polk, Poll, Polm, Poln, Polq, Polr1a, Polr1b, Polr1c, Polr1d, Polr1e, Polr1f,
Polr1g, Polr1h, Polr1has, Polr2a, Polr2b, Polr2c, Polr2d, Polr2e, Polr2f, Polr2g, Polr2h, Polr2i, Polr2j, Polr2k, Polr2l, Polr2m, Polr3a, Polr3b, Polr3c, Polr3d, Polr3e, Polr3f, Polr3g, Polr3gl, Polr3h,
Polr3k, Polrmt, Pom121, Pom121l2, Pomgnt1, Pomk, Pomp, Pomt1, Pomt2, Pon2, Pon3, Pop1, Pop4, Pop5, Pop7, Popdc1, Popdc3, Por, Porcn, Postn, Pot1a, Pot1b, Pou2af1, Pou2af3, Pou2f1,
Pou2f2, Pou3f2, Pou4f1, Pou5f1, Pou5f2, Pou6f1, Ppa1, Ppa2, Ppan, Ppara, Ppard, Ppargc1b, Ppat, Ppcdc, Ppcs, Ppdpf, Ppef2, Ppfia1, Ppfia2, Ppfia3, Ppfia4, Ppfibp1, Ppfibp2, Pphln1, Ppia,
Ppib, Ppic, Ppid, Ppie, Ppif, Ppig, Ppih, Ppil1, Ppil2, Ppil3, Ppil4, Ppil6, Ppip5k1, Ppip5k2, Ppl, Ppm1a, Ppm1b, Ppm1d, Ppm1e, Ppm1f, Ppm1g, Ppm1h, Ppm1j, Ppm1k, Ppm1l,
Ppm1m, Ppm1n, Ppme1, Ppox, Ppp1ca, Ppp1cb, Ppp1cc, Ppp1r10, Ppp1r11, Ppp1r12a, Ppp1r12b, Ppp1r12c, Ppp1r13b, Ppp1r13l, Ppp1r14a, Ppp1r14b, Ppp1r15a, Ppp1r15b, Ppp1r16a, Ppp1r16b, Ppp1r18, Ppp1r1a, Ppp1r2, Ppp1r21, Ppp1r35,
Ppp1r36dn, Ppp1r37, Ppp1r3b, Ppp1r3c, Ppp1r3d, Ppp1r3e, Ppp1r3f, Ppp1r42, Ppp1r7, Ppp1r8, Ppp1r9a, Ppp1r9b, Ppp2ca, Ppp2cb, Ppp2r1a, Ppp2r1b, Ppp2r2a, Ppp2r2b, Ppp2r2c, Ppp2r2d, Ppp2r3a, Ppp2r3c, Ppp2r3d, Ppp2r5a, Ppp2r5b,
Ppp2r5c, Ppp2r5d, Ppp2r5e, Ppp3ca, Ppp3cb, Ppp3cc, Ppp3r1, Ppp4c, Ppp4r1, Ppp4r2, Ppp4r3a, Ppp4r3b, Ppp4r4, Ppp5c, Ppp6c, Ppp6r1, Ppp6r3, Pprc1, Ppt1, Ppt2, Pptc7, Ppwd1, Pqbp1, Pradc1, Praf2,
Prag1, Pram1, Pramel12, Pramel13, Prc1, Prcc, Prcd, Prcp, Prdm1, Prdm10, Prdm11, Prdm13, Prdm14, Prdm15, Prdm16, Prdm2, Prdm4, Prdm5, Prdm6, Prdm9, Prdx1, Prdx2, Prdx3, Prdx4, Prdx5,
Prdx6, Preb, Prelid1, Prelid2, Prelid3a, Prelid3b, Prep, Prepl, Prex1, Prex2, Prf1, Prg3, Prickle1, Prickle2, Prickle3, Prickle4, Prim1, Prim2, Prima1, Primpol, Prkaa1, Prkaa2, Prkab1, Prkab2, Prkaca,
Prkacb, Prkag1, Prkag2, Prkag3, Prkar1a, Prkar1b, Prkar2a, Prkar2b, Prkca, Prkcb, Prkcd, Prkce, Prkcg, Prkch, Prkci, Prkcq, Prkcsh, Prkcz, Prkd2, Prkd3, Prkdc, Prkn, Prkra, Prkrip1, Prkx,
Prlhr, Prlr, Prm2, Prmt2, Prmt3, Prmt5, Prmt6, Prmt7, Prmt8, Prmt9, Prn, Prnd, Prnp, Prob1, Proca1, Procr, Prodh, Prodh2, Prokr2, Prom1, Prop1, Prorp, Prorsd1, Pros1, Proser1,
Proser2, Proser3, Prox1, Prox2, Prpf18, Prpf19, Prpf3, Prpf31, Prpf38a, Prpf38b, Prpf39, Prpf4, Prpf40a, Prpf40b, Prpf4b, Prpf6, Prpf8, Prps1, Prps1l1, Prps1l3, Prps2, Prpsap1, Prpsap2, Prr11, Prr12,
Prr13, Prr14, Prr14l, Prr15, Prr15l, Prr16, Prr18, Prr19, Prr23a2, Prr23a3, Prr29, Prr3, Prr33, Prr36, Prr5, Prr5l, Prr7, Prrc1, Prrc2a, Prrc2b, Prrc2c, Prrg1, Prrg2, Prrg4, Prrt1b,
Prrt2, Prrt3, Prrx1, Prrx2, Prss12, Prss16, Prss23, Prss27, Prss32, Prss36, Prss38, Prss41, Prss42, Prss43, Prss48, Prss50, Prss57, Prss8, Prtn3, Prune1, Prune2, Prx, Prxl2a, Prxl2b, Prxl2c,
Psap, Psat1, Psd, Psd2, Psd3, Psd4, Psen1, Psen2, Psenen, Psg16, Psg19, Psg29, Psip1, Pskh1, Psma1, Psma2, Psma3, Psma4, Psma6, Psma7, Psmb1, Psmb10, Psmb2, Psmb3, Psmb4,
Psmb5, Psmb6, Psmb7, Psmb8, Psmb9, Psmc1, Psmc2, Psmc3, Psmc3ip, Psmc4, Psmc5, Psmc6, Psmd1, Psmd10, Psmd11, Psmd12, Psmd13, Psmd14, Psmd2, Psmd3, Psmd4, Psmd5, Psmd6, Psmd7, Psmd8,
Psmd9, Psme1, Psme2, Psme3, Psme3ip1, Psme4, Psmf1, Psmg1, Psmg2, Psmg3, Psmg4, Pspc1, Psph, Pspn, Psrc1, Pstk, Pstpip1, Pstpip2, Ptafr, Ptbp1, Ptbp2, Ptbp3, Ptcd1, Ptcd2, Ptcd3,
Ptch1, Ptch2, Ptcra, Ptdss1, Ptdss2, Pten, Pter, Ptgdr2, Ptger1, Ptger3, Ptger4, Ptges, Ptges2, Ptges3, Ptges3l, Ptgfr, Ptgfrn, Ptgir, Ptgr2, Ptgr3, Ptgs1, Ptgs2, Pth1r, Pth2r, Pthlh,
Ptk2, Ptk2b, Ptk7, Ptma, Ptms, Ptov1, Ptp4a1, Ptp4a2, Ptp4a3, Ptpa, Ptpdc1, Ptpn1, Ptpn11, Ptpn12, Ptpn13, Ptpn14, Ptpn18, Ptpn2, Ptpn20, Ptpn21, Ptpn22, Ptpn23, Ptpn3, Ptpn4, Ptpn5,
Ptpn6, Ptpn7, Ptpn9, Ptpra, Ptprc, Ptprcap, Ptprd, Ptpre, Ptprf, Ptprg, Ptprj, Ptprk, Ptprm, Ptprn2, Ptpro, Ptprr, Ptprs, Ptpru, Ptprz1, Ptrh1, Ptrh2, Ptrhd1, Pts, Pttg1, Pttg1ip,
Puf60, Pum1, Pum2, Pum3, Pura, Purb, Purg, Pus1, Pus10, Pus3, Pus7, Pus7l, Pusl1, Pvalb, Pvr, Pwp1, Pwp2, Pwwp2a, Pwwp2b, Pwwp3a, Pwwp3b, Pxdc1, Pxk, Pxmp2, Pxmp4,
Pxn, Pxylp1, Pycard, Pycr1, Pycr2, Pycr3, Pygb, Pygl, Pygm, Pygo1, Pygo2, Pym1, Pyroxd1, Pyroxd2, Pyurf, Qars1, Qdpr, Qki, Qng1, Qpct, Qpctl, Qrfp, Qrich1, Qrich2, Qrsl1,
Qser1, Qsox1, Qsox2, Qtgal, Qtman, Qtrt1, Qtrt2, R3hcc1, R3hcc1l, R3hdm1, R3hdm2, R3hdm4, Rab10, Rab11a, Rab11b, Rab11fip1, Rab11fip2, Rab11fip3, Rab11fip4, Rab11fip5, Rab12, Rab13, Rab14, Rab15, Rab18,
Rab19, Rab1a, Rab1b, Rab20, Rab21, Rab22a, Rab23, Rab24, Rab25, Rab26, Rab27a, Rab28, Rab29, Rab2a, Rab2b, Rab30, Rab31, Rab32, Rab33b, Rab34, Rab35, Rab36, Rab37, Rab38, Rab39a,
Rab39b, Rab3a, Rab3b, Rab3c, Rab3d, Rab3gap1, Rab3gap2, Rab3il1, Rab3ip, Rab40b, Rab40c, Rab42, Rab43, Rab44, Rab4a, Rab4b, Rab5a, Rab5b, Rab5c, Rab5if, Rab6a, Rab6b, Rab7, Rab8a, Rab8b,
Rab9, Rabac1, Rabep1, Rabep2, Rabepk, Rabgap1, Rabgap1l, Rabgef1, Rabggta, Rabggtb, Rabif, Rabl2, Rabl3, Rabl6, Rac1, Rac2, Rac3, Racgap1, Rack1, Rad1, Rad17, Rad18, Rad21, Rad23a, Rad23b,
Rad50, Rad51, Rad51ap1, Rad51ap2, Rad51b, Rad51c, Rad51d, Rad52, Rad54b, Rad54l, Rad54l2, Rad9a, Rad9b, Radil, Rae1, Raet1d, Raet1e, Raf1, Rai1, Rai14, Rala, Ralb, Ralbp1, Ralgapa1, Ralgapa2,
Ralgapb, Ralgds, Ralgps1, Ralgps2, Raly, Ramac, Ramacl, Ramp1, Ramp2, Ramp3, Ran, Ranbp1, Ranbp10, Ranbp17, Ranbp2, Ranbp3, Ranbp6, Ranbp9, Rangap1, Rangrf, Rap1a, Rap1b, Rap1gap, Rap1gap2, Rap1gds1,
Rap2a, Rap2c, Rapgef1, Rapgef2, Rapgef3, Rapgef6, Rapgefl1, Raph1, Rapsn, Rara, Rarb, Rarg, Rarres1, Rarres2, Rars1, Rars2, Rasa1, Rasa2, Rasa3, Rasa4, Rasal1, Rasal2, Rasal3, Rasd1, Rasd2,
Rasgef1c, Rasgrf1, Rasgrf2, Rasgrp1, Rasgrp2, Rasgrp3, Rasgrp4, Rasl10a, Rasl10b, Rasl11a, Rasl11b, Rasl12, Rasl2-9, Rassf1, Rassf10, Rassf2, Rassf3, Rassf4, Rassf5, Rassf6, Rassf7, Rassf8, Raver1, Raver2, Rb1,
Rb1cc1, Rbak, Rbbp4, Rbbp5, Rbbp6, Rbbp7, Rbbp9, Rbck1, Rbfa, Rbfox2, Rbfox3, Rbis, Rbks, Rbl1, Rbl2, Rbm10, Rbm11, Rbm12, Rbm12b1, Rbm12b2, Rbm14, Rbm15, Rbm15b, Rbm17, Rbm18,
Rbm19, Rbm20, Rbm22, Rbm24, Rbm25, Rbm26, Rbm27, Rbm28, Rbm3, Rbm33, Rbm34, Rbm38, Rbm39, Rbm4, Rbm41, Rbm42, Rbm43, Rbm44, Rbm45, Rbm46, Rbm47, Rbm48, Rbm4b, Rbm5, Rbm6,
Rbm7, Rbm8a, Rbms1, Rbms2, Rbmx, Rbmx2, Rbmxl1, Rbmxl2, Rbp2, Rbp4, Rbp7, Rbpj, Rbpjl, Rbpms, Rbpms2, Rbsn, Rbx1, Rc3h1, Rc3h2, Rcan1, Rcan2, Rcan3, Rcbtb1, Rcbtb2, Rcc1,
Rcc1l, Rcc2, Rccd1, Rce1, Rchy1, Rcl1, Rcn1, Rcn2, Rcn3, Rcor1, Rcor2, Rcor3, Rcsd1, Rd3, Rdh10, Rdh11, Rdh12, Rdh13, Rdh14, Rdh5, Rdm1, Rdx, Rec114, Rec8, Reck,
Recql, Recql4, Recql5, Reep2, Reep3, Reep4, Reep5, Reep6, Rela, Relb, Relch, Rell1, Rell2, Reln, Relt, Rem2, Renbp, Rep15, Repin1, Reps1, Reps2, Rer1, Rere, Rerg, Resf1,
Rest, Retreg1, Retreg2, Retreg3, Retsat, Rev1, Rev3l, Rex1bd, Rexo1, Rexo2, Rexo4, Rexo5, Rfc1, Rfc2, Rfc3, Rfc4, Rfc5, Rfesd, Rffl, Rfk, Rflna, Rflnb, Rfng, Rfpl4b, Rft1,
Rftn1, Rftn2, Rfwd3, Rfx1, Rfx2, Rfx3, Rfx4, Rfx5, Rfx7, Rfxank, Rfxap, Rgcc, Rgl1, Rgl2, Rgl3, Rgma, Rgmb, Rgp1, Rgs1, Rgs10, Rgs12, Rgs14, Rgs16, Rgs17, Rgs18,
Rgs19, Rgs2, Rgs20, Rgs22, Rgs3, Rgs6, Rgs7, Rgs8, Rgs9, Rgs9bp, Rhbdd1, Rhbdd2, Rhbdd3, Rhbdf1, Rhbdf2, Rhbdl1, Rhbdl2, Rhbdl3, Rhbg, Rhcg, Rhd, Rheb, Rhebl1, Rhno1, Rhoa,
Rhob, Rhobtb1, Rhobtb2, Rhobtb3, Rhoc, Rhod, Rhof, Rhog, Rhoh, Rhoj, Rhoq, Rhot1, Rhot2, Rhou, Rhov, Rhox10, Rhpn1, Rhpn2, Ribc1, Ribc2, Ric1, Ric3, Ric8a, Ric8b, Rictor,
Rida, Rif1, Rigi, Riiad1, Rilp, Rilpl2, Rimbp2, Rimkla, Rimklb, Rims3, Rin1, Rin2, Rin3, Ring1, Rinl, Rint1, Riok1, Riok2, Riok3, Riox1, Riox2, Ripk1, Ripk2, Ripk3, Ripk4,
Ripor1, Ripor2, Ripor3, Ripply1, Ripply2, Rit1, Rita1, Rlf, Rlim, Rmc1, Rmdn1, Rmdn2, Rmdn3, Rmi1, Rmi2, Rmnd1, Rmnd5a, Rmnd5b, Rmp64, Rnase1, Rnase10, Rnase12, Rnase2a, Rnase4, Rnase6,
Rnase9, Rnaseh1, Rnaseh2a, Rnaseh2b, Rnaseh2c, Rnasek, Rnasel, Rnaset2a, Rnaset2b, Rnd1, Rnd2, Rnd3, Rnf10, Rnf103, Rnf11, Rnf111, Rnf113a1, Rnf114, Rnf115, Rnf121, Rnf122, Rnf123, Rnf125, Rnf126, Rnf128,
Rnf13, Rnf130, Rnf135, Rnf138, Rnf139, Rnf14, Rnf141, Rnf144a, Rnf145, Rnf146, Rnf149, Rnf150, Rnf151, Rnf157, Rnf166, Rnf167, Rnf168, Rnf169, Rnf17, Rnf170, Rnf181, Rnf182, Rnf183, Rnf185, Rnf187,
Rnf19a, Rnf19b, Rnf2, Rnf20, Rnf207, Rnf208, Rnf213, Rnf214, Rnf215, Rnf216, Rnf220, Rnf225, Rnf227, Rnf24, Rnf25, Rnf26, Rnf31, Rnf32, Rnf34, Rnf38, Rnf39, Rnf4, Rnf40, Rnf41, Rnf43,
Rnf44, Rnf5, Rnf6, Rnf7, Rnf7l, Rnf8, Rnft1, Rnft2, Rngtt, Rnh1, Rnls, Rnmt, Rnpc3, Rnpep, Rnpepl1, Rnps1, Ro60, Robo3, Robo4, Rock1, Rock2, Rogdi, Rom1, Romo1, Ropn1l,
Ror1, Ror2, Rora, Rorb, Rorc, Ros1, Rp2, Rp9, Rpa1, Rpa3, Rpain, Rpap1, Rpap2, Rpap3, Rpe, Rpf1, Rpf2, Rpgr, Rpgrip1, Rpgrip1l, Rph3a, Rph3al, Rpia, Rpl10, Rpl10a,
Rpl11, Rpl12, Rpl13, Rpl13a, Rpl14, Rpl15, Rpl17, Rpl18, Rpl18a, Rpl19, Rpl21, Rpl22, Rpl22l1, Rpl23, Rpl23a, Rpl24, Rpl26, Rpl27, Rpl27a, Rpl28, Rpl29, Rpl3, Rpl30, Rpl31, Rpl32,
Rpl34, Rpl35, Rpl35a, Rpl36, Rpl36-ps4, Rpl36a, Rpl37, Rpl37a, Rpl38, Rpl39, Rpl4, Rpl41, Rpl5, Rpl6, Rpl7, Rpl7a, Rpl7l1, Rpl8, Rpl9, Rplp0, Rplp1, Rplp2, Rpn1, Rpn2, Rpp14,
Rpp21, Rpp25, Rpp25l, Rpp30, Rpp38, Rpp40, Rprd1a, Rprd1b, Rprd2, Rprm, Rps10, Rps11, Rps12, Rps13, Rps14, Rps15, Rps15a, Rps16, Rps17, Rps18, Rps19, Rps19bp1, Rps2, Rps20, Rps21,
Rps23, Rps23rg1, Rps24, Rps25, Rps26, Rps27, Rps27a, Rps27l, Rps28, Rps29, Rps3, Rps3a1, Rps4x, Rps5, Rps6, Rps6ka1, Rps6ka2, Rps6ka3, Rps6ka4, Rps6ka5, Rps6kb1, Rps6kb2, Rps6kc1, Rps6kl1, Rps7,
Rps8, Rps9, Rpsa, Rptor, Rpusd1, Rpusd2, Rpusd3, Rpusd4, Rrad, Rraga, Rragb, Rragc, Rragd, Rras, Rras2, Rrbp1, Rreb1, Rrh, Rrm1, Rrm2, Rrm2b, Rrn3, Rrp1, Rrp12, Rrp15,
Rrp1b, Rrp36, Rrp7a, Rrp8, Rrp9, Rrs1, Rsad1, Rsad2, Rsbn1, Rsbn1l, Rsf1, Rskr, Rsl1, Rsl1d1, Rsl24d1, Rsph1, Rsph10b, Rsph3a, Rsph3b, Rsph4a, Rsph6a, Rsph9, Rspo1, Rspry1, Rsrc1,
Rsrc2, Rsrp1, Rsu1, Rtca, Rtcb, Rtel1, Rtf1, Rtf2, Rtkn, Rtkn2, Rtl5, Rtl6, Rtl8b, Rtl8c, Rtl9, Rtn1, Rtn2, Rtn3, Rtn4, Rtn4ip1, Rtn4r, Rtn4rl1, Rtp4, Rtraf, Rttn,
Rubcn, Rubcnl, Rufy1, Rufy2, Rufy3, Rufy4, Rundc1, Rundc3a, Rundc3b, Runx1t1, Runx2, Runx3, Rusc1, Rusc2, Rusf1, Ruvbl1, Ruvbl2, Rwdd1, Rwdd2a, Rwdd2b, Rwdd3, Rwdd4a, Rxfp2, Rxfp3, Rxra,
Rxrb, Rxylt1, Rybp, Ryk, Ryr1, Ryr2, S100a1, S100a10, S100a11, S100a13, S100a14, S100a16, S100a2, S100a3, S100a4, S100a6, S100a7a, S100a8, S100a9, S100pbp, S1pr1, S1pr2, S1pr3, Saa3, Saal1,
Sac3d1, Sack1b, Sack1d, Sack1e, Sack1f, Sack1g, Sack1h, Sacm1l, Sacs, Sae1, Safb, Safb2, Sall3, Sall4, Samd1, Samd10, Samd12, Samd13, Samd14, Samd15, Samd4, Samd5, Samd8, Samd9l, Samhd1,
Samm50, Samsn1, Samtor, Sanbr, Sap25, Sap30, Sap30bp, Sap30l, Sapcd1, Sapcd2, Sar1a, Sar1b, Saraf, Sardh, Sarm1, Sarnp, Sars1, Sars2, Sart1, Sart3, Sash1, Sash3, Sass6, Sat1, Sat2,
Satb1, Satb2, Sav1, Saxo1, Saxo2, Saxo4, Saxo6, Saysd1, Sbds, Sbf1, Sbf2, Sbk1, Sbk2, Sbno1, Sbno2, Sbp, Sbspon, Sc5d, Scaf1, Scaf11, Scaf4, Scaf8, Scai, Scamp2, Scamp3,
Scamp4, Scamp5, Scand1, Scap, Scara5, Scarb1, Scarb2, Sccpdh, Scd1, Scd2, Scel, Scfd1, Scfd2, Scg2, Scg3, Scg5, Scgb1c1, Schip1, Scimp, Scin, Sclt1, Scly, Scmh1, Scml4, Scn1a,
Scn1b, Scn2a, Scn2b, Scn3a, Scn3b, Scn4b, Scn5a, Scn8a, Scn9a, Scnm1, Scnn1a, Scnn1g, Sco1, Sco2, Scoc, Scp2, Scpep1, Scrib, Scrn1, Scrn2, Scrn3, Scrt1, Scrt2, Scube1, Scube2,
Scube3, Scx, Scyl1, Scyl2, Scyl3, Sdad1, Sdc1, Sdc2, Sdc3, Sdc4, Sdcbp, Sdcbp2, Sdccag8, Sde2, Sdf2, Sdf2l1, Sdf4, Sdha, Sdhaf2, Sdhaf3, Sdhaf4, Sdhb, Sdhc, Sdhd, Sdk1,
Sdk2, Sdr39u1, Sdr42e1, Sdr9c7, Sds, Sec11a, Sec11c, Sec13, Sec14l1, Sec14l2, Sec14l5, Sec16a, Sec16b, Sec22a, Sec22b, Sec22c, Sec23a, Sec23b, Sec23ip, Sec24a, Sec24b, Sec24c, Sec24d, Sec31a, Sec31b,
Sec61a1, Sec61a2, Sec61b, Sec61g, Sec62, Sec63, Secisbp2, Secisbp2l, Sectm1b, Seh1l, Sel1l, Sel1l3, Selenbp1, Selenof, Selenoh, Selenoi, Selenok, Selenom, Selenon, Selenoo, Selenop, Selenos, Selenot, Selenov, Selenow,
Sell, Selp, Selplg, Sem1, Sema3b, Sema3c, Sema3d, Sema3e, Sema3f, Sema3g, Sema4a, Sema4b, Sema4c, Sema4d, Sema4f, Sema4g, Sema5a, Sema5b, Sema6a, Sema6b, Sema6c, Sema6d, Sema7a, Senp1, Senp2,
Senp3, Senp5, Senp6, Senp7, Senp8, Sephs1, Sephs2, Sepsecs, Septin1, Septin10, Septin11, Septin2, Septin3, Septin4, Septin6, Septin7, Septin8, Septin9, Serac1, Serbp1, Serf1, Serf2, Sergef, Serhl, Serinc1,
Serinc2, Serinc3, Serinc4, Serinc5, Serp1, Serp2, Serpina10, Serpina3f, Serpina3g, Serpina3i, Serpina9, Serpinb1a, Serpinb6a, Serpinb6b, Serpinb6c, Serpinb7, Serpinb9, Serpinb9b, Serpinc1, Serpine1, Serpine2, Serpinf1, Serping1, Serpinh1, Serpini1,
Sertad1, Sertad2, Sertad3, Sertad4, Sesn1, Sesn2, Sesn3, Set, Setbp1, Setd1a, Setd1b, Setd2, Setd3, Setd5, Setd6, Setd7, Setdb2, Setmar, Setx, Sez6, Sez6l, Sez6l2, Sf1, Sf3a1, Sf3a2,
Sf3a3, Sf3b1, Sf3b2, Sf3b3, Sf3b4, Sf3b6, Sfi1, Sfmbt1, Sfmbt2, Sfn, Sfpq, Sfr1, Sfrp1, Sfrp2, Sfrp4, Sfswap, Sft2d1, Sft2d2, Sfta2, Sftpb, Sftpd, Sfxn1, Sfxn2, Sfxn3, Sfxn4,
Sfxn5, Sgca, Sgcd, Sgce, Sgcz, Sgf29, Sgip1, Sgk1, Sgk3, Sgms1, Sgo1, Sgo2, Sgpl1, Sgpp1, Sgpp2, Sgsh, Sgsm1, Sgsm2, Sgsm3, Sgta, Sgtb, Sh2b1, Sh2b2, Sh2b3, Sh2d1b1,
Sh2d2a, Sh2d3c, Sh2d5, Sh2d6, Sh3bgrl, Sh3bgrl2, Sh3bgrl3, Sh3bp1, Sh3bp2, Sh3bp4, Sh3bp5, Sh3bp5l, Sh3d19, Sh3gl1, Sh3gl3, Sh3glb1, Sh3glb2, Sh3kbp1, Sh3pxd2a, Sh3pxd2b, Sh3rf1, Sh3rf3, Sh3tc1, Sh3tc2, Sh3yl1,
Shank1, Shank2, Shank3, Sharpin, Shb, Shbg, Shc1, Shc4, Shcbp1, Shcbp1l, Shd, She, Shf, Shfl, Shisa2, Shisa3, Shisa4, Shisa5, Shisa6, Shisa7, Shisa8, Shisa9, Shisal1, Shisal2a, Shkbp1,
Shld1, Shld2, Shmt1, Shmt2, Shoc1, Shoc2, Shox2, Shpk, Shprh, Shq1, Shroom1, Shroom2, Shroom3, Shroom4, Siae, Siah1a, Siah1b, Siah2, Sidt1, Sidt2, Siglec1, Siglec15, Siglecg, Siglecl2, Sigmar1,
Sik1, Sik2, Sik3, Sike1, Sil1, Sim1, Sim2, Simc1, Sin3a, Sin3b, Sinhcaf, Sipa1, Sipa1l1, Sipa1l3, Sir2l1, Siral2, Sirpa, Sirt1, Sirt2, Sirt3, Sirt4, Sirt6, Sirt7, Sit1, Siva1,
Six1, Six2, Six4, Six5, Six6, Ska1, Ska2, Ska3, Skap1, Skap2, Ski, Skic2, Skic3, Skic8, Skida1, Skil, Skp1, Skp2, Sla, Sla2, Slain1, Slain2, Slamf1, Slamf6, Slamf7,
Slamf8, Slamf9, Slbp, Slc10a3, Slc10a4, Slc10a7, Slc11a1, Slc11a2, Slc12a2, Slc12a4, Slc12a5, Slc12a6, Slc12a7, Slc12a8, Slc12a9, Slc13a2, Slc13a3, Slc13a4, Slc13a5, Slc14a1, Slc15a1, Slc15a3, Slc15a4, Slc16a1, Slc16a10,
Slc16a11, Slc16a13, Slc16a14, Slc16a3, Slc16a4, Slc16a5, Slc16a6, Slc16a9, Slc17a5, Slc17a6, Slc17a7, Slc17a9, Slc18a1, Slc18a2, Slc18b1, Slc19a1, Slc19a2, Slc19a3, Slc1a1, Slc1a2, Slc1a4, Slc1a5, Slc1a6, Slc1a7, Slc20a1,
Slc20a2, Slc22a12, Slc22a15, Slc22a16, Slc22a21, Slc22a23, Slc22a4, Slc22a5, Slc22a7, Slc23a1, Slc23a2, Slc23a4, Slc24a3, Slc24a4, Slc25a1, Slc25a10, Slc25a11, Slc25a12, Slc25a13, Slc25a14, Slc25a15, Slc25a16, Slc25a17, Slc25a19, Slc25a2,
Slc25a20, Slc25a22, Slc25a23, Slc25a24, Slc25a25, Slc25a26, Slc25a27, Slc25a28, Slc25a29, Slc25a3, Slc25a30, Slc25a31, Slc25a32, Slc25a33, Slc25a34, Slc25a35, Slc25a36, Slc25a38, Slc25a39, Slc25a4, Slc25a40, Slc25a42, Slc25a43, Slc25a44, Slc25a45,
Slc25a46, Slc25a5, Slc25a51, Slc25a53, Slc26a1, Slc26a11, Slc26a2, Slc26a3, Slc26a5, Slc26a6, Slc27a2, Slc27a3, Slc27a4, Slc28a2, Slc29a1, Slc29a2, Slc29a3, Slc29a4, Slc2a1, Slc2a12, Slc2a13, Slc2a3, Slc2a4, Slc2a5, Slc2a6,
Slc2a8, Slc2a9, Slc30a1, Slc30a10, Slc30a3, Slc30a4, Slc30a5, Slc30a6, Slc30a7, Slc30a9, Slc31a1, Slc31a2, Slc33a1, Slc33a2, Slc35a1, Slc35a2, Slc35a3, Slc35a4, Slc35a5, Slc35b1, Slc35b2, Slc35b3, Slc35b4, Slc35c1, Slc35d1,
Slc35d2, Slc35d3, Slc35e1, Slc35e2, Slc35e3, Slc35e4, Slc35f1, Slc35f2, Slc35f4, Slc35f5, Slc35f6, Slc35g1, Slc35g2, Slc35h1, Slc36a1, Slc36a4, Slc37a1, Slc37a2, Slc37a3, Slc37a4, Slc38a1, Slc38a10, Slc38a11, Slc38a12, Slc38a2,
Slc38a3, Slc38a4, Slc38a5, Slc38a6, Slc38a7, Slc38a8, Slc38a9, Slc39a1, Slc39a10, Slc39a11, Slc39a13, Slc39a14, Slc39a2, Slc39a3, Slc39a4, Slc39a5, Slc39a6, Slc39a7, Slc39a8, Slc39a9, Slc3a1, Slc3a2, Slc41a1, Slc41a2, Slc41a3,
Slc43a1, Slc43a2, Slc43a3, Slc44a1, Slc44a2, Slc44a3, Slc44a5, Slc45a3, Slc45a4, Slc46a1, Slc46a3, Slc47a1, Slc47a2, Slc48a1, Slc49a4, Slc4a11, Slc4a1ap, Slc4a2, Slc4a3, Slc4a7, Slc4a8, Slc50a1, Slc52a2, Slc52a3, Slc5a11,
Slc5a3, Slc5a4a, Slc5a5, Slc5a6, Slc5a8, Slc5a9, Slc60a1, Slc60a2a, Slc60a2b, Slc60a2c, Slc61a1, Slc66a1, Slc66a2, Slc66a3, Slc67a1, Slc67a2, Slc68a1, Slc68a2, Slc6a12, Slc6a13, Slc6a16, Slc6a17, Slc6a19, Slc6a20a, Slc6a21,
Slc6a3, Slc6a4, Slc6a5, Slc6a6, Slc6a8, Slc6a9, Slc71a2, Slc72a1, Slc75a1, Slc7a1, Slc7a10, Slc7a11, Slc7a14, Slc7a15, Slc7a2, Slc7a3, Slc7a5, Slc7a6, Slc7a6os, Slc7a7, Slc7a8, Slc8a2, Slc8a3, Slc8b1, Slc9a1,
Slc9a2, Slc9a4, Slc9a5, Slc9a6, Slc9a7, Slc9a8, Slc9a9, Slc9b1, Slc9b2, Slc9d1, Slco1a5, Slco2a1, Slco2b1, Slco3a1, Slco4a1, Slco4c1, Slco5a1, Slf1, Slf2, Slfn2, Slfn3, Slfn4, Slfn5, Slfn8, Slfn9,
Slirp, Slit2, Slit3, Slitrk3, Slitrk5, Slk, Slmap, Slpi, Sltm, Slu7, Slurp1, Slurp2, Slx1b, Slx4, Slx4ip, Slx9, Smad1, Smad2, Smad3, Smad4, Smad5, Smad6, Smad7, Smagp, Smap1,
Smap2, Smarca4, Smarca5, Smarcad1, Smarcal1, Smarcb1, Smarcc1, Smarcc2, Smarcd1, Smarcd2, Smarcd3, Smarce1, Smc1a, Smc1b, Smc2, Smc3, Smc4, Smc5, Smc6, Smchd1, Smcr8, Smdt1, Smg1, Smg5, Smg6,
Smg7, Smg8, Smg9, Smim1, Smim10l1, Smim10l2a, Smim11, Smim12, Smim13, Smim14, Smim17, Smim18, Smim19, Smim20, Smim22, Smim24, Smim26, Smim29, Smim3, Smim30, Smim33, Smim35, Smim41, Smim43, Smim45,
Smim5, Smim7, Smim8, Smn1, Smndc1, Smo, Smox, Smpd1, Smpd2, Smpd3, Smpd4, Smpd5, Smpdl3a, Smpdl3b, Sms, Smtn, Smtnl2, Smu1, Smurf1, Smurf2, Smyd2, Smyd3, Smyd4, Smyd5, Snai1,
Snai2, Snai3, Snap23, Snap25, Snap29, Snap47, Snap91, Snapc1, Snapc2, Snapc3, Snapc4, Snapc5, Snapin, Sncaip, Sncb, Snd1, Sned1, Snf8, Snhg11, Snhg16, Snip1, Snn, Snorc, Snph, Snrk,
Snrnp200, Snrnp25, Snrnp27, Snrnp35, Snrnp40, Snrnp48, Snrnp70, Snrpa, Snrpa1, Snrpb, Snrpb2, Snrpc, Snrpd1, Snrpd2, Snrpd3, Snrpe, Snrpf, Snrpg, Snta1, Sntb1, Sntb2, Sntg1, Sntg2, Snu13, Snupn,
Snw1, Snx1, Snx10, Snx11, Snx12, Snx13, Snx14, Snx15, Snx16, Snx17, Snx18, Snx19, Snx2, Snx20, Snx21, Snx22, Snx24, Snx25, Snx27, Snx29, Snx3, Snx30, Snx31, Snx32, Snx33,
Snx4, Snx5, Snx6, Snx7, Snx8, Snx9, Soat1, Soat2, Socs1, Socs2, Socs3, Socs4, Socs5, Socs6, Socs7, Sod1, Sod2, Sod3, Son, Sorbs1, Sorbs2, Sorbs3, Sorcs1, Sorcs2, Sord,
Sorl1, Sort1, Sos1, Sos2, Sostdc1, Sowaha, Sowahb, Sowahc, Sox1, Sox11, Sox12, Sox13, Sox15, Sox17, Sox21, Sox30, Sox4, Sox5, Sox6, Sox7, Sox8, Sox9, Sp1, Sp100, Sp110

Transcription factor: Isx (intestine specific homeobox)
